Compound: THYROTROPIN
Species: Homo sapiens
Database: DGIdb

Targets (5):
- FGF2 (fibroblast growth factor 2): NCI
- MYC (MYC proto-oncogene, bHLH transcription factor): NCI
- TSHR (thyroid stimulating hormone receptor): agonist; ChEMBL, TTD
- GRP (gastrin releasing peptide): NCI
- KCNJ3 (potassium inwardly rectifying channel subfamily J member 3): NCI
